GOBP_RESPONSE_TO_HYDROGEN_PEROXIDE
Mus musculus, MSigDB 2026.2.Mm, GO biological process

response to hydrogen peroxide

Exact source: GO:0042542

Members (122):
- Abcc9 (ATP-binding cassette, sub-family C member 9)
- Abl1 (Abl proto-oncogene 1, non-receptor tyrosine kinase)
- Adam9 (ADAM metallopeptidase domain 9)
- Ankzf1 (ankyrin repeat and zinc finger domain containing 1)
- Anxa1 (annexin A1)
- Apex1 (apurinic/apyrimidinic endonuclease 1)
- Aqp1 (aquaporin 1)
- Areg (amphiregulin)
- Axl (AXL receptor tyrosine kinase)
- Bak1 (BCL2-antagonist/killer 1)
- Bcl2 (B cell leukemia/lymphoma 2)
- Becn1 (beclin 1, autophagy related)
- Bnip3 (BCL2/adenovirus E1B interacting protein 3)
- Capn1 (calpain 1)
- Capn2 (calpain 2)
- Casp3 (caspase 3)
- Casp6 (caspase 6)
- Cat (catalase)
- Cbx8 (chromobox 8)
- Cdk1 (cyclin dependent kinase 1)
- Cdkn2a (cyclin dependent kinase inhibitor 2A)
- Cfl1 (cofilin 1, non-muscle)
- Col1a1 (collagen, type I, alpha 1)
- Cpe (carboxypeptidase E)
- Crk (Crk proto-oncogene, adaptor protein)
- Cryaa (crystallin, alpha A)
- Cryab (crystallin, alpha B)
- Cst3 (cystatin C)
- Cyp11a1 (cytochrome P450, family 11, subfamily a, polypeptide 1)
- Cyp1b1 (cytochrome P450, family 1, subfamily b, polypeptide 1)
- Dusp1 (dual specificity phosphatase 1)
- Ect2 (epithelial cell transforming 2)
- Edn1 (endothelin 1)
- Ednra (endothelin receptor type A)
- Eef2 (eukaryotic translation elongation factor 2)
- Ern1 (endoplasmic reticulum to nucleus signalling 1)
- Ezh2 (enhancer of zeste 2 polycomb repressive complex 2 subunit)
- Fabp1 (fatty acid binding protein 1, liver)
- Fchsd1 (FCH and double SH3 domains 1)
- Foxo1 (forkhead box O1)
- Fxn (frataxin)
- Fyn (Fyn proto-oncogene, Src family tyrosine kinase)
- Gja3 (gap junction protein, alpha 3)
- Gpx1 (glutathione peroxidase 1)
- Hdac2 (histone deacetylase 2)
- Hdac6 (histone deacetylase 6)
- Hmox1 (heme oxygenase 1)
- Hsf1 (heat shock factor 1)
- Hsp90aa1 (heat shock protein 90, alpha (cytosolic), class A member 1)
- Hspa8 (heat shock protein family A (Hsp70) member 8)
- Hspd1 (heat shock protein 1 (chaperonin))
- Il18rap (interleukin 18 receptor accessory protein)
- Il6 (interleukin 6)
- Jun (Jun proto-oncogene, AP-1 transcription factor subunit)
- Kcna5 (potassium voltage-gated channel, shaker-related subfamily, member 5)
- Kdm6b (KDM1 lysine (K)-specific demethylase 6B)
- Klf2 (Kruppel-like transcription factor 2 (lung))
- Klf4 (Kruppel-like transcription factor 4 (gut))
- Kpna4 (karyopherin subunit alpha 4)
- Lck (lck proto-oncogene, Src family tyrosine kinase)
- Lcn2 (lipocalin 2)
- Lig1 (ligase I, DNA, ATP-dependent)
- Map3k5 (mitogen-activated protein kinase kinase kinase 5)
- Mapk13 (mitogen-activated protein kinase 13)
- Mapk7 (mitogen-activated protein kinase 7)
- Mapk8 (mitogen-activated protein kinase 8)
- Mb (myoglobin)
- Mdm2 (MDM2 proto-oncogene)
- Mmp2 (matrix metallopeptidase 2)
- mt-Nd6 (NADH dehydrogenase 6, mitochondrial)
- Myb (Myb proto-oncogene, transcription factor)
- Net1 (neuroepithelial cell transforming gene 1)
- Nfe2l2 (nuclear factor, erythroid derived 2, like 2)
- Ngb (neuroglobin)
- Nppa (natriuretic peptide type A)
- Nqo1 (NAD(P)H dehydrogenase, quinone 1)
- Nr4a3 (nuclear receptor subfamily 4, group A, member 3)
- Oser1 (oxidative stress responsive serine rich 1)
- Park7 (Parkinson disease (autosomal recessive, early onset) 7)
- Pcgf2 (polycomb group ring finger 2)
- Pcna (proliferating cell nuclear antigen)
- Pdgfd (platelet-derived growth factor, D polypeptide)
- Pdgfrb (platelet derived growth factor receptor, beta polypeptide)
- Pld2 (phospholipase D2)
- Plekha1 (pleckstrin homology domain containing A1)
- Ppef2 (protein phosphatase, EF hand calcium-binding domain 2)
- Ppif (peptidylprolyl isomerase F (cyclophilin F))
- Ppp1r15b (protein phosphatase 1, regulatory subunit 15B)
- Ppp2cb (protein phosphatase 2 (formerly 2A), catalytic subunit, beta isoform)
- Ppp5c (protein phosphatase 5, catalytic subunit)
- Prdx3 (peroxiredoxin 3)
- Prkaa1 (protein kinase, AMP-activated, alpha 1 catalytic subunit)
- Prkcd (protein kinase C, delta)
- Ptk2b (PTK2 protein tyrosine kinase 2 beta)
- Rbfox2 (RNA binding protein, fox-1 homolog (C. elegans) 2)
- Rela (Rela proto-oncogene, NFKB subunit)
- Rhob (ras homolog family member B)
- Ripk1 (receptor (TNFRSF)-interacting serine-threonine kinase 1)
- Ripk3 (receptor-interacting serine-threonine kinase 3)
- Rnf146 (ring finger protein 146)
- Rps3 (ribosomal protein S3)
- Setx (senataxin)
- Sirpa (signal-regulatory protein alpha)
- Sirt1 (sirtuin 1)
- Sirt6 (sirtuin 6)
- Slc4a1 (solute carrier family 4 (anion exchanger), member 1)
- Smpd3 (sphingomyelin phosphodiesterase 3, neutral)
- Sod1 (superoxide dismutase 1, soluble)
- Sod2 (superoxide dismutase 2, mitochondrial)
- Sphk1 (sphingosine kinase 1)
- Src (src proto-oncogene, non-receptor tyrosine kinase)
- Star (steroidogenic acute regulatory protein)
- Stat6 (signal transducer and activator of transcription 6)
- Tnfaip3 (tumor necrosis factor, alpha-induced protein 3)
- Top2b (topoisomerase (DNA) II beta)
- Trpa1 (transient receptor potential cation channel, subfamily A, member 1)
- Trpc6 (transient receptor potential cation channel, subfamily C, member 6)
- Trpm2 (transient receptor potential cation channel, subfamily M, member 2)
- Txn1 (thioredoxin 1)
- Txnip (thioredoxin interacting protein)
- Zfp277 (zinc finger protein 277)
- Zfp580 (zinc finger protein 580)
